microRNA set: nitric-oxide synthase activity (GO:0004517)
Species: Mus musculus
Database: miEAA, GO Annotations indirect mature

microRNAs (6):
mmu-miR-129-5p mmu-miR-146a-5p mmu-miR-298-5p mmu-miR-324-3p mmu-miR-450b-5p mmu-miR-9-5p
